Organism: Homo sapiens
Source: Harmonizome dataset TargetScan Predicted Nonconserved microRNA Targets
Set type: microRNA
Association: target gene-microRNA associations predicted using nonconserved miRNA seed sequences
Measurement: association by computational motif search

Genes (351):
LOC100129636 DENND3 CRLF3 DNAH11 PRXL2C KDELR3 ALG10B DNAJC10 WDR89 N4BP2 COA7 OR4C11 CCPG1 COL17A1 CD2BP2 IFT43 THSD7A AMER2 ZKSCAN3 PTGDR FOXC1 UCMA PM20D1 NADSYN1 VWC2
CHUK GYPA SERP1 FZD3 ZNF816 MARCHF4 HNRNPC HAUS6 C2CD4A ZNF875 SEPSECS ZNF782 NR3C1 ZNF705D NFX1 TPH2 DDX46 NRCAM ZNF705A GCSAM OSGEPL1 RNF20 ZNF460 CCDC102B PHF20L1
ZNF10 CALCR TIGD6 KLHL5 LARP1B DKK2 SCML2 LYZL4 CCDC34 XPNPEP3 GLRA2 SHOC2 CD24 PNPLA1 BASP1 TRPA1 TSPAN8 YARS1 CDCA4 DIAPH2 RIC1 AKR1C3 DRD5 NKAIN3 UBE2J1
ZNF197 ZNF578 DCAF16 BEND2 NCAM1 ANKRD22 TENT2 ARHGEF10 C10orf55 ARMC1 NIBAN2 ZNF611 ADAMTS5 PHYKPL RYR3 GOLGA2 RNF138 FRAS1 CMTM4 ZSCAN1 RGS7 CBX3 ABCB1 KLHL42 MORC1
AQP9 ANKRD6 NEDD9 ADAR DBT TLR4 CCDC85A RFPL4B KIAA0825 STXBP3 KLF6 CLDND1 PRC1 ICOS DNM3 ITPRID1 LRP6 ARHGEF39 LRP2BP ENO4 FBXO17 ZFY WDFY2 ZNF80 AFAP1L1
ESYT3 NLN RAVER2 PGM2L1 PHF8 IL1A TCF4 DNHD1 MUC17 NUDT21 PDLIM3 UCHL5 DIP2B DTNA SMIM8 TSPAN31 SLK KLHL14 ZNF415 LSS NEBL SULF2 RBM7 PLEKHH2 SMIM43
CDK17 TNFAIP6 AHR SLC67A2 IFT80 ZNF761 GRPEL1 RIPOR2 ARSJ ANKRD55 WFDC5 CEP57 LSM6 POLR2J TFPI SLC38A1 ESF1 IPMK PIGW GSAP BMP2K MSR1 LAMB4 PLAGL1 ZNF397
TSPAN15 TEX14 CHST6 CHP1 FBXO21 GKN2 ATAD2B YTHDF1 MTMR2 FREM2 RAB9B SLC16A4 BTN3A2 SACM1L MFAP3 CISD2 CECR2 FAM124A RANBP3L ADH5 H2BC18 HOXB9 FLT1 SP4 LVRN
DEFB129 MMRN1 TERF2IP CCDC77 P4HA1 KRT12 SLC4A5 PTPDC1 KCNQ5 ZBTB21 SPZ1 ZNF280D PTPRE RBBP9 HMGCLL1 AP3M2 TMEM65 PJA1 GCA ZCRB1 SAYSD1 PBLD MYO19 PGM3 ZSCAN16
CD28 NCK1 TIPE3 TGFA MOB1A FAM47C PRDM1 GNB1 PTAFR FUS DDX54 ANO8 DYNLT3 CNR1 CCDC122 PCCA PIGH BBS7 KHDRBS1 PVRIG GASK1B PLA2G4A PROZ PLPP3 OCLN
TMEM69 ZNF813 PCDH11X ZBTB37 PSME3 FUT9 FAU ZNF701 PRRC2C HECTD2 CREB3L2 PAX6 RBP1 SLC49A4 NDUFB4 GAN PCDH10 CDK19 TRIM37 KLHL7 SH3GL2 ZNF28 YAF2 ANKRD13C MDGA2
DYNAP ID2 ADGRE2 LCP1 ZNF215 MMP1 CDH5 DHRSX PCDH11Y SRI RIMS2 CALN1 RNF168 SSX4B RAD51B TNFSF15 NCOR1 HTR2C HPS3 XKR4 PROP1 TSPAN6 SOCS6 ABI1 FBXL3
KGD4 KRTAP4-11 KRTAP4-8 ASCC3 CA3 PTCHD1 ENDOD1 ABCD2 TMEM97 CDH9 RLBP1 ZNF69 GZF1 FSTL5 CTNNA1 PIN4 ARHGEF12 TMEM14C IDH3A SSX4 SLC25A40 FCN1 ANK2 GCNT4 SSX1
FCRL6 ZNF112 FAM171B SLFN13 BTBD7 SKA2 USP49 CTTNBP2NL PANX1 GLO1 RNF125 FAM78A EGFR PM20D2 SLC25A36 FSTL4 BKGD MS4A6A DEPDC1 MCTP2 PAK2 SETD7 RNF215 CCNK TENT5D
AOC3

Set: hsa-miR-4439
Link: http://www.targetscan.org/cgi-bin/targetscan/vert_70/targetscan.cgi?mirg=hsa-miR-4439
